Organism: Mus musculus
Source: Gene Ontology annotations
Aspect: biological process
Evidence codes: IDA direct assay; IEA electronic annotation; IMP mutant phenotype; ISO sequence orthology; ISS sequence or structural similarity

Genes annotated directly (7):
- Cyp19a1 (cytochrome P450, family 19, subfamily a, polypeptide 1): acts upstream of or within, IMP PMID:9618522
- Dapl1 (death associated protein-like 1): acts upstream of or within, IMP (occurs in Leydig cell) PMID:34535743; IMP (occurs in serum) PMID:34535743
- Hsd17b1 (hydroxysteroid (17-beta) dehydrogenase 1): involved in, IDA PMID:9658408; ISO; IEA
- Hsd17b3 (hydroxysteroid (17-beta) dehydrogenase 3): involved in, IEA
- Inhba (inhibin beta-A): acts upstream of or within, IMP PMID:32274496
- Rdh8 (retinol dehydrogenase 8): involved in, IEA
- Srd5a2 (steroid 5 alpha-reductase 2): involved in, ISS; IEA; ISO

GO term: testosterone biosynthetic process
The chemical reactions and pathways resulting in the formation of testosterone, an androgen having 17beta-hydroxy and 3-oxo groups, together with unsaturation at C-4 C-5.
Identifier: GO:0061370
Parent terms: is a steroid biosynthetic process; is a ketone biosynthetic process; is a olefinic compound biosynthetic process
